# arrhythmogenic right ventricular dysplasia 10

Organism: Homo sapiens
Source: Alliance of Genome Resources disease annotations
Evidence codes: IAGP association of genotype and phenotype; IEA electronic annotation

An arrhythmogenic right ventricular dysplasia that has material basis in heterozygous mutation in the desmoglein-2 gene (DSG2) on chromosome 18q12.

Associated genes (1):
- DSG2 (desmoglein 2): implicated, IAGP | implicated via orthology, IEA based on Dsg2 (Mmu)

Identifier: DOID:0110081
Synonyms: arrhythmogenic right ventricular cardiomyopathy 10; arrhythmogenic right ventricular cardiomyopathy, type 10; ARVC10; ARVD10; familial arrhythmogenic right ventricular dysplasia 10
Parent terms: is a arrhythmogenic right ventricular cardiomyopathy; is a autosomal dominant disease
